Organism: Homo sapiens
Source: miEAA, NPInter mature

microRNAs (16):
- hsa-miR-1261
- hsa-miR-130a-3p
- hsa-miR-143-3p
- hsa-miR-16-1-3p
- hsa-miR-223-3p
- hsa-miR-23a-3p
- hsa-miR-23b-3p
- hsa-miR-3133
- hsa-miR-330-3p
- hsa-miR-4272
- hsa-miR-4289
- hsa-miR-509-3-5p
- hsa-miR-542-3p
- hsa-miR-592
- hsa-miR-892a
- hsa-miR-943

microRNA set: OSBPL3
